negative regulation of antibody-dependent cellular cytotoxicity (GO:0001814)
Homo sapiens, miEAA, GO Annotations indirect mature

microRNAs (1):
hsa-miR-18a-5p
